T2-MZP Regulatory B cell, Skin, Melanoma
Homo sapiens, CellMarker 2.0

Papers: Phenotypes, Functions, and Clinical Relevance of Regulatory B Cells in Cancer. Frontiers in immunology 2020 (PMID 33193391)
Tissue: Skin
Condition: Melanoma

Marker genes (4):
- PTPRC (protein tyrosine phosphatase receptor type C): reported as B220; review (PMID 33193391)
- CR2 (complement C3d receptor 2): reported as CD21; review (PMID 33193391)
- CD40LG (CD40 ligand): review (PMID 33193391)
- FCER2 (Fc epsilon receptor II): reported as CD23; review (PMID 33193391)
